Set: HCC2279
Species: Homo sapiens
Database: Harmonizome dataset Klijn et al., Nat. Biotechnol., 2015 Cell Line Gene Expression Profiles
Description: cell line derived from lung (Cancer Cell Line Encyclopedia)
Set type: cell line
Association: gene-cell line associations by differential expression of gene across cell lines
Measurement: gene expression by RNA-seq

High expression (864):
CCDC127 HSF1 FBXL18 BCYRN1 SNX8 FBXO32 MAF1 ICE1 CHST3 NFE2L3 ABHD8 SHARPIN PLA2G4C BRD9 LPCAT1 ZBED5-AS1 WDR24 EXOC3 MKLN1-AS ZFP41 SDHAP3 SPATS2L SPSB2 ORC3 RAB11FIP5
CLPTM1L GNA12 PTK2 SRD5A1 ZNF251 IL13RA1 TAX1BP1 CSF1 C8orf33 FAM234A DAP RNF135 ELOVL5 UMAD1 KCTD5 ZFTRAF1 DSTNP2 CCDC17 HFE LACTB LAMP2 PSMG3-AS1 LRP6 RBKS ULBP2
C8orf82 MIR937 COMMD5 CTBS CCM2 MRPL36 VASN GRINA PDCD6 EXOC3-AS1 SH3BP2 ZNF7 MYO18A SDHA ADCY9 OGDH LY6E STX4 NAGLU GLI4 SLC35F6 FASTKD3 NAGPA RPL13P5 APOL3
PSPH EVI5L CMBL PINK1 PARP10 LRRC20 SCP2 BOP1 TRAFD1 STAMBP ADGRE5 EBAG9 HEBP1 MOSPD1 GET4 GPAA1 PUF60 CCT5 ROR1 CTSD CCT6A TNFRSF1A TMED5 AP3D1 P2RX6
GALNT10 ZNF517 CPD LRP5L MEGF9 ZC3H3 PRKAR1B TPST2 MROH1 TGOLN2 PLAT DST SLC35B3 MTLN KCTD14 RUSF1 ITPR3 GFPT2 DNAJB1 IDS ACTMAP PLEC MTRR CENATAC TMEM106B
APOL2 RASGRF2 ZDHHC4 RRAS2 LONRF3 RAB23 SLC52A2 REPS2 SELENOF SCRIB LOC100128908 NDUFS6 ALG1 SLC5A2 EEIG1 CHM LMAN2L RIDA PTTG1IP YJEFN3 NOTCH2NLA LOC100130027 IKBKG B4GALT7 GSDMD
DGCR2 ENY2 FAM53A SYNJ2 CREB3L1 IFIT2 DNHD1 PLEKHF1 IBTK PYCR3 SDF2 CLIC2 ZNF252P NPRL3 SLC35E1 ABHD12 MMP24 MSN FUCA2 KDELR2 EEF2KMT MARCHF6 EFR3A LOC692247 SLC4A1AP
ATPSCKMT BCR STAT3 DPP9-AS1 STUB1 SLC33A2 POP4 ARHGEF18 LMNTD2 SNX17 EIF3B MGAT4B EEF1D DNAH12 DYSF BAG2 FBLN1 DNAAF19 BLVRA NAA60 CEP72 ERLEC1 CHST7 IFIT1 GPX3
VPS13B SKAP2 CYC1 METRN PGP ADAM8 TRAF7 DPP9 ESYT2 PSMA2 POLR2K POLK MALSU1 RNF216 PEX12 ATP6V1E2 MAN2B2 SLC9A5 NRBP1 BABAM1 ZMIZ2 SLC35F5 SLC38A12 SLC30A6 CATSPER1
SUN1 TANGO2 LRRC14 GRN PRODH TSR3 C1orf52 PLEKHM1 MTF1 TIGD5 AHR PSMC4 BABAM2-AS1 MAP3K14 KPNA1 PSMD14 ODF2L TRIO IL6ST APOL6 RIGI PLAAT4 TCN2 RNF40 ZNF585B
MMRN2 DESI1 FHL3 HEG1 WIPI2 ERAP2 STOML1 DAGLB BTN3A3 SPR ORAI3 LRRC24 EPS15L1 TPCN1 CDC50A LRP12 EMC2 BFAR UQCC4 KLHL7 TONSL CZIB SH3GLB1 MRPS17 EFCAB14
MFGE8 LDLR MCFD2 ITGAX VPS35L NCEH1 LHFPL2 PLXNA1 ITGAV MAP3K14-AS1 RPGRIP1 FBXL6 GLIS2 IQCK PIP5K1C ABCA1 MPP1 PLS3 TVP23B LOC100288181 TNS3 NEK6 LEMD2 POLR2J4 CLCN7
EXOSC4 BCL10 RAET1G LY6K PANX1 UBE2D4 FAM220A WFS1 SLX4 NABP1 LOC100507002 SIL1 NF2 CGNL1 ZNF707 AFG1L LEPROT STAM2 ADAM17 MSH4 SPAG9 ZNF34 NUDCD1 PRIM2 AATF
LOC100131564 MVP LOC100129033 PIGG UNKL TUBG2 EXT1 ZNF623 FERRY3 LOC100129550 FAXC ATG2A FBXO27 C1QTNF12 GRB10 ZDHHC11 DRAM1 UBLCP1 ANKRD46 PALM2AKAP2 RAET1E-AS1 CYB5R1 STRIP2 AIMP2 NPC1
ANAPC13 ASAP3 CERT1 ALKBH6 SQSTM1 PYGB PC USP5 ADCK5 AP5Z1 TMED9 FNDC3B SCN1B PEX26 PGF PABPC1 MYH9 OASL ANTKMT KLHL5 CREBL2 FMNL2 ASIC3 CRISPLD2 TNIP2
KNOP1 QPRT PPP1R16A ARL4A DNAAF8 RASL11A MIR1229 SDC3 BFSP1 VPS28 DNAJB6 LOC646999 TTYH2 EGFR MYL5 EFCAB14-AS1 PITPNM3 TSLIG3A SERINC3 APOL1 TTC1 CHCHD10 ARHGEF26 SLAIN2 CEP126
RAC1 SLC9A6 NPTXR NHERF2 MAPKAPK3 ABCG2 DCTN5 PDPK1 C6orf52 TRIM23 ERMARD ELOB ZNF576 GPRASP2 NOL6 CIAO3 COLEC11 ARMCX5-GPRASP2 PLPP1 TSC2 VAC14 GOLT1B DPY19L1 ZNF702P TBC1D22A
SPATA32 MAP2K2 PIGQ KCTD21 HS2ST1 TMEM167A ADPRHL1 MRM2 SAMD4B SLC17A5 MRNIP FLYWCH1 DISP2 TRAF1 JMJD8 SERINC1 GINM1 BABAM2 DCAF4L1 WNK1 C6orf120 CUL4B PMM2 STK17A CD99L2
RAP1GAP MRPS12 PROS1 PLCD3 MRPL28 HHIPL2 CASTOR1 WBP1L AXL PHETA1 FSCN1 LOC728730 YKT6 SLC49A3 TAB2 NUDCD3 MGC16275 BLVRB NFKBIE SUPT7L ELMOD3 IGDCC4 DZIP3 RHBDL2 DNTTIP2
SLC25A16 MGRN1 IGF2R DEDD2 ROBO3 NMT1 KCNN4 IL20RB STC2 PRSS23 ZFAND2A P4HA2 FADS3 FKBP7 ZNF16 GFUS LINC00630 RNF181 PGLS GCLC COX6C RAB11FIP3 GGCX PSMG3 SUMF2
DCUN1D3 B4GALT1 ATRAID MAST2 C12orf60 KLHL31 PLAC8L1 SEC61G STK11 RTN4 LIPH ZNF451 TRAM1 NDUFAF2 ABLIM3 PBDC1 ZNF732 IFIT3 SLC25A18 SESN3 LTB4R MCTS1 FLVCR2 ENG PPIE
DAGLA PKN1 TMX1 WDR97 ARHGAP5 IFI35 CYBRD1 RECQL4 KCTD21-AS1 CHST12 PPARA ASCC2 ATP2C1 SOAT1 FAH STS CACNA1G DERA JCAD UST ZNF622 RAC2 DDX47 FAM228B PACSIN2
PDE6B C1GALT1 LOXL4 IL27RA DNAH2 RRAGC KCTD2 FAAP24 GRAMD2B GCNT2 KLHL29 TMEM184B CD55 EGLN3 DNAJC13 RPS15AP10 SLCO4A1 MIR939 MUL1 LGR4 BRCC3 APBA3 FBXW11 CLEC16A BAK1
GJA9 ERGIC1 HPS3 SIRT5 UROS TPBG TBC1D8B UCN PDK2 ARRB1 CASKIN1 DOCK11 LUC7L ELFN2 GBP2 CPSF1 ZNF252P-AS1 ATP6V0E1 NBR1 MAN1A1 GBP1 ZNF222 C1orf122 COASY RASD2
NAGPA-AS1 ATP10D IL10RB PATL2 EIF2AK1 SLC25A27 GARS1 C4B_2 LOC100132731 CDC42EP1 MED29 CYP2S1 WBP11 SLC13A4 ZMPSTE24 OCIAD2 PKIG SLC67A1-AS PELO CUEDC1 C4A TMEM184C PDP1 BAIAP3 HLA-DMB
RNF24 LOC728613 LTBP1 SYT12 ZDHHC24 YWHAZ FAF2 MINPP1 C4B STAT4 EPB41L2 LEPR NMRAL1 SMPD1 COPG1 PLBD2 CEP19 NDUFB10 MAD1L1 GALM NACC1 GLYR1 THEM6 PIK3R2 CNIH3
AGFG2 GLS ERGIC2 HCFC1R1 SGCE PNLDC1 PICALM HMOX2 IFFO2 HEXIM2 MTRES1 HPCAL1 ZFYVE28 PFDN1 LINC01588 MBIP PAPLN ZNF155 TMED10P1 DENND3 LOC653739 CREBBP FBXL4 AKIRIN1 WFDC21P
TMUB2 AXIN1 STAB2 DNAH5 BID TRIM6-TRIM34 ARL13B ASAP1 ISG15 POFUT2 VAC14-AS1 TMED7 LANCL2 RAB31 LINC01278 CD27-AS1 MGLL HLA-DMA ZNF468 SLC22A4 SPATA20 TRIM6 LLGL1 CYTH3 SLCO4A1-AS1
MACF1 GBP3 PDSS2 TFIP11 GXYLT2 LASP1 DDX60 GPR108 SOD2 MRPS24 PSMD11 OSTM1 BAP1 FAM114A1 TOR1B CIRSR MCCC1 LOC100130157 AVL9 MT-TF NIPSNAP2 FAM86DP SPTBN5 GRAMD1A EPHB2
DHX58 PDE2A RPUSD1 ECHDC1 GPRC5B RTN4RL2 ABHD4 VOPP1 PJVK CCNJL MAPRE3 BTN3A2 ARHGAP29 ZNHIT6 TGFBR2 OAF CAPG TREX2 FMO5 CHMP6 SLC25A46 NPLOC4 NFYC HIBADH SLC25A45
PHF14 CCDC28A HEXB DHRS12 ISCU MIA2 TCEAL9 MIR570HG FABP6 ATP7A IFNGR1 ATF2 KCNJ5-AS1 IKBKB SMIM14 UGDH ILRUN STEAP3 TENT4A PTPN1 URGCP-MRPS24 SELPLG TMED7-TICAM2 CD27 CLN3
OGFRL1 SLC9A3-OT1 HDAC11 CHCHD2 PAPSS2 TMEM38A CRIPAK RNF4 IFT38 NPIPB11 FDX1 PRKCA MPZL1 DSE SFR1 ECE1 CDR2 ZNF875 TMEM33 CCDC126 MKNK1 MFSD1 FNIP2 ZNF598 BRAT1
SKIC2 PANX2 LOC286190 ZNF585A SERPINH1 VAMP1 FBXO17 DNASE1L1 PPP4R1 THOC6 KIAA0319L ARCN1 ARHGAP17 PHF7 LPCAT3 ZNF213-AS1 GNPDA1 ATXN10 NSUN2 ZNF706 CLPTM1 TRIQK ABCD1 CROT MYO1G
APC GDE1 PHKG1 FAM3A YIPF5 MXD4 SLC22A1 ZNF696 UTRN FZD4 ULBP1 TMEM214 RPA3 APLP2 ETV1 DNAH3 RPS6KA3 DAG1 HYCC1 TTYH3 ANKMY2 IQCE SMC1B BTN3A1 ZNF558
STARD3 REP15 SUSD5 ZNF114 OLFML2A DGKQ POLDIP2 PSMB1 MTCH1 PSME4 PLXND1 TMEM175 PHF1 H2AJ

Low expression (714):
LOC100507577 AP4M1 ZNF394 DEDD SIAH1 ZSCAN21 MLLT10 TAF6 SNORA59A ATP5MF-PTCD1 ZNF691 THAP9-AS1 NOL9 CCDC107 ZNF3 AKTIP ZKSCAN5 RBL2 DCTN3 INTS14 ING3 MEPCE SVBP WRAP73 DDHD2
RPL22 CCDC171 ATP5MF CAMTA1 RAG2 PTCD1 FIP1L1 DFFB METAP1 NUDT21 OGFOD1 CENPC LAMTOR4 CDC42SE1 H4C5 UPF2 UBE2R2 RAG1 ZBTB48 PMPCA H2AZ1 METTL14 FOXJ3 MCM7 RFX3
RPL41 RPGR NUP93 BUD31 SRSF4 PRPF38A ZSCAN25 ELF2 PANK4 CSNK2A2 CCDC106 SLC17A7 GAL3ST4 FIS1 DCAF12 LOC493754 RPS6 VPS35 CNOT1 FUBP1 GFOD2 ARMC1 LYPLA1 POLR2B GRSF1
UBE2D3 ZKSCAN1 RPS9 TIMM10B CFAP20 ACER2 SPATA6L ZSCAN22 KIF24 TSFM ZBTB39 POP7 PDAP1 MIR1279 SNORA26 EPB41L4A-AS1 SOS1-IT1 ARHGAP44 CD101 LINC01560 YTHDC1 ARID3A WRN HELQ YTHDF3
SETD6 SAMD15 ZGRF1 ZDHHC13 COPS6 ASH2L PARK7 NR4A1 UBAP2 DNAJA2 MECR MIR630 ZNF581 ZDHHC21 UBE2V2 KMT5B RBM17 BBS2 RPL13AP5 TMEM68 HNRNPDL ZNF589 THAP9 VPS72 C1orf50
SNHG8 BAG4 ARK2N HOMEZ ORC6 ROCK1P1 YBX1 MCM4 BTF3L4 PAPSS1 HNRNPR SNORA44 N4BP1 TPI1P2 DYDC2 RPL34 SNORD36B ZNF286A SNORD38A DCLRE1C LINC02693 CNTLN CPSF4 ZNHIT1 IQCC
TRRAP PPP2R2A UBAP1 ZNF473 ARID2 RIMOC1 SRP9 DCK TEX10 STAG3L2 PSME3IP1 PRPH TMC3 THAP3 BRD7 CDK5RAP2 RCL1 SCAI SNORA3A TBCK CASP3 ZFAND1 PSIP1 MYLK3 GNB2
R3HCC1 UBA6 AFG2A POGZ MIR106B PXMP2 NFE2 PMS2P4 AP3M1 ARF5 NOA1 CHD9 SMARCAD1 KLHL8 POLR2D LARP1B MIR3620 NFIB ARHGEF39 RASL11B ZNF41 KHDRBS1 H2AC20 PIP5K1A RPLP1
SNORA75 TIGD1 TAF5L SNAPC3 BOLA3-DT MORN3 KDM2B ANKRD17 THRAP3 SF3B3 CCDC30 ZNF33B MIR93 BNIPL LOC100506548 SNORD15B POLR2C HNRNPA1 JAK2 ENSA CBLL1 C16orf86 TRMT10A UTP3 EXOSC9
CUL2 TRAF3IP3 DPCD COX10 RPP38-DT HILPDA PPP5C ZNF800 ANKRD36B ZBED8L GOT2 SPDYE3 RAP1GAP2 ZNF460 CD99P1 ATP6V1H SNORA24 LYSMD1 H3-3A DDX39A VPS37D ZNF407-AS1 FES CENPH ZNF18
SNORA6 NAE1 SACK1E MTHFD2L SETMAR SRRT RRS1 FLVCR1 MLLT3 SUV39H2 FANCI XPO7 KIN SDE2 SMUG1 PMS2P1 SEMA4G LOC256880 UBAC1 RPL13A ZBTB26 CNOT3 CIAPIN1 LOC284023 HEATR3
SUDS3 ACSBG1 PTOV1-AS1 ACTA1 MDM2 ZNF664 ZNF664-FAM101A POGK ZMYND10 CMTM1 COPS7B CDKN2AIP GLIPR1L1 PRCC C1orf174 SPCS3 PPIH CCNI HNRNPD SETD1B SLC1A1 PGD DNAJC11 PDRG1 HMGN2 SPATS2
ZNF207 ZNF678 GPC2 RBM8A RANBP6 NHLRC4 UFSP2 SMAD2 RBM12 SNX16 ZC3H4 SEC24B LOC100507258 PRPF18 NKD1 MZT2A H2AC7 ZBTB45 ZRANB3 GATAD2B CBFB MCPH1 REEP4 SNHG32 MAK16
LARP4B SEPHS1 MPL USP6NL JMJD7 SLC71A3P STX17 EYA3 ZNF189 RPL28 CNOT6L LOC148709 LANCL1 RPS11 SCARNA17 SDAD1 MIR4700 MIR4658 SMYD2 AASDH PHKA2 ADNP2 PRDM2 TRAPPC14 TMEM168
RAP1GDS1 BIN3 ZNF37BP UBE2N ZNF407 LOC100147773 CISD2 PRKDC CEP104 PEX10 PASK NR4A3 KBTBD4 KDM4A-AS1 DDN RPS5 MED25 TMEM232 PLK4 CNNM3-DT GDI2 AURKAP1 STOML2 RNF138 SFPQ
CPSF6 PHKA2-AS1 LRRC57 RPL7A SHC4 KDM4C ZSCAN20 SLC27A5 GAS5-AS1 SRRM1 CCAR2 ELP2 EPS15 ALKBH4 MYH10 H2BC8 MRPS28 SNORA62 SNORA73A C18ORF21 LOC646719 DMTN IWS1 LOC732360 RPL23AP7
NUP54 GTPBP4 LOC100507217 COPS4 TTI2 KLF12 INE2 TDG ACSBG2 SLC25A35 B3GNT4 SYNC SNORD95 SNORA50A LSM6 TAF3 WDR4 DPM1 SLC60A1 AP1S1 TPGS2 SNORA68 FANCG KMT2E CORT
PDE8B RPL17 LRRC47 NSD3 HNRNPL BUD23 ACP4 RER1 TTC39B ZNF324B ECD RPP25L TFPT IMMP1L AHCY POFUT3 ZNF552 IRAK1BP1 LSM14A CRSP8P MIR9-3HG DNAJC21 H4C3 WDPCP C1orf74
ZNF2 CCNY CHD1L TRIM32 POLE DIDO1 RPP38 PAICS GAS5 TARDBP SELENOH PITRM1-AS1 ELAC1 ABITRAM ANKRD36C CDCA2 INO80D RCN3 LOC100508329 TGS1 MAD2L1 RPL18 RENBP G3BP2 WDR70
PRUNE1 PIH1D1 PDE7A BBLN LOC100128361 CTCF GNRHR2 RPL27A TMLHE COPG2 EIF3J-DT ZNF24 FAHD2CP RAC3 ZNF687 RNA28S5 ZBTB5 SNORD14A RANGRF CNPY2 CDC37L1 RBM48 PARP16 SNORA13 MTMR9
RC3H1 LOC100506023 IL16 TTLL5 ZNF784 HNRNPH3 TXNL4B ZNF624 UBA1 ENTPD1 LOC100287015 RBMX ANKRD16 PYGO2 PPAT EXD2 ERP44 TTC21B KATNB1 GABPB1 CHTOP ZNF142 SNX27 SNORD18A SEC61A2
FAAP20 ZC3H11A RPSA ZNF658 MANBA MEX3C NUDT2 PCDHB13 PNKP ELP1 GK ATXN7L2 MRPS14 ZNF805 ZBTB3 PLXNB1 MLANA DCTN6 SKP2 RPRD2 TRIM28 RERE ZNF770 SRSF3 MSI1
SNORD10 ARL9 RPL18A UBXN2B DYM DROSHA ADPRM ZXDA MFSD2A ZNF789 SIGMAR1 ZNF710 BRF2 ADH5 CHIC2 KTI12 PARP1 SSC5D HMGB2 NACA2 AGO1 PCM1 SLC9B1 SNHG29 WDR37
TMPO RPL37A SEC11C RBBP4 ZC3H8 MBLAC1 CDK2 EXOG SNORD100 BRSK1 AMMECR1L CCNG1 RBM28 IL11 KMT5C HAUS2 MGC27345 LCT HNRNPK CSRNP2 BORCS7-ASMT RTTN PITRM1 SNORD32A RPS3
KCNRG KIAA1328 BRD10 CENPBD2P INTS9 SCO1 NOP53 SNORD14B PRDM4 RPL11 ZNF324 IDI2 NAA35 SETDB1 ZNF543 RBM26 TSGA13 NUDT17 LONRF1 SARNP DMAC1 ANKRD13D SNORD75 FBH1 SET
LAMTOR3 OTX1 SNORA65 BCDIN3D PEBP1 SLC25A40 EWSR1 TMEM234 SNORD58C RAD54B ZNF580 ENTPD1-AS1 PXYLP1 ZFAS1 FDFT1 CTDSPL2 ANP32A AIP MRPS18C ZNF8 NIPBL PUM3 KANSL1 UBAP2L NIT1
LOC401010 KIF13B KLHL10 RCC2 MIR25 CNIH2 INTS12 SNORD35A RBFA ZFP1 M1AP LOC100505870 ZNF81 KMT5A RPS27 USP50 SPIDR ZNF169 HEY1 HDIP1 SIGIRR KASH5 SPEN-AS1 FEM1B C9orf43
UFSP1 RPS20 TSR2 TCTN2 TLNRD1 TADA1 U2AF2 DNA2 SP1 HYKK KLHL42 EXOSC6 EIF4E C19orf48P RPL4 BLTP1 POLR2J USO1 KANK1 SAE1 UFC1 TRIM4 ILF2 REEP2 INO80C
LPAR5 LOC100130746 LETMD1 RNF38 REV1 SNRPD1 DOK4 TRIM62 ANP32AP1 FOSB BCDIN3D-AS1 LOC100132356 URB2
